GO term: medium-chain fatty acid omega-1 hydroxylase activity
Species: Rattus norvegicus
Database: Gene Ontology annotations
Description: Catalysis of the reaction: an (omega-1)-ethyl medium-chain fatty acid + O2 + reduced [NADPH-hemoprotein reductase] = an (omega-1)-hydroxy-medium-chain fatty acid + H+ + H2O + oxidized [NADPH-hemoprotein reductase. A medium-chain fatty acid has an aliphatic tail containing 6 to 12 carbons.
Identifier: GO:0120503
Parent terms: is a fatty acid omega-1 hydroxylase activity
Aspect: molecular function
Evidence codes: IDA direct assay; IEA electronic annotation; ISO sequence orthology

Genes annotated directly (1):
- Cyp4b1 (cytochrome P450, family 4, subfamily b, polypeptide 1): enables, IDA PMID:2229008; IEA; ISO
